Organism: Rattus norvegicus
Source: Rat Genome Database, Mammalian Phenotype annotations

Genes whose perturbation gives this phenotype (2):
- Csf1r (colony stimulating factor 1 receptor): PMID:30249809
- Pon1 (paraoxonase 1): PMID:30262871

Further genes annotated to more specific terms (6):
- Ahr (aryl hydrocarbon receptor)
- Ccdc39 (coiled-coil domain 39 molecular ruler complex subunit)
- Cftr (CF transmembrane conductance regulator)
- P2ry2 (purinergic receptor P2Y2)
- Sh2b3 (SH2B adaptor protein 3)
- Trpv3 (transient receptor potential cation channel, subfamily V, member 3)

Phenotype: increased granulocyte number
greater than expected number of leukocytes that have abundant granules in the cytoplasm, including basophils, neutrophils, and eosinophils
Identifier: MP:0000322
Parent terms: is a increased leukocyte cell number; is a abnormal granulocyte number
Child terms with annotated genes: increased neutrophil cell number (4); increased mast cell number (1); increased basophil cell number (1)
